EPHA forward signaling
Mus musculus, NCI-Nature Pathway Interaction Database, Enrichment Map gene sets

Note: members projected from human orthologs

Genes (33):
Efna2, Epha5, Src, Lyn, Lck, Crk, Efna5, Crkl, Fgr, Cdk5, Hck, Epha7, Pik3r6, Epha4, Efna1, Vav2, Plcg1, Rock1, Epha8, Yes1, Epha1, Rhoa, Fyn, Ngef, Epha2,
Arhgef15, Cbl, Efna3, Blk, Pik3cg, Epha6, Epha3, Vav3
